microRNA set: TTC1
Species: Homo sapiens
Database: miEAA, NPInter mature

microRNAs (18):
hsa-miR-1207-3p hsa-miR-15a-3p hsa-miR-15b-3p hsa-miR-15b-5p hsa-miR-16-1-3p hsa-miR-195-3p hsa-miR-29b-2-5p hsa-miR-29c-3p hsa-miR-3120-3p hsa-miR-3140-3p hsa-miR-424-3p hsa-miR-497-3p hsa-miR-548n hsa-miR-548t-5p hsa-miR-559 hsa-miR-561-3p hsa-miR-628-3p hsa-miR-9-3p
